Organism: Candida tropicalis MYA-3404
Source: Gene Ontology annotations
Aspect: molecular function
Evidence codes: IEA electronic annotation

Genes annotated directly (1):
- CYR1: enables, IEA

GO term: adenylate cyclase activity
Catalysis of the reaction: ATP = 3',5'-cyclic AMP + diphosphate.
Identifier: GO:0004016
Synonyms: adenylyl cyclase activity
Parent terms: is a cyclase activity; is a phosphorus-oxygen lyase activity
